# MP_ABNORMAL_IGE_LEVEL

Organism: Mus musculus
Source: MSigDB 2026.2.Mm, Mammalian Phenotype Ontology

deviation from the normal levels of immunoglobulin class E level

Members (145):
Abcb1a Aicda Arhgef4 Asf1b Batf Bcl10 Bcl3 Bhlhe40 Blk Btk C3ar1 Cabin1 Card11 Ccr4 Ccr6 Ccr7 Cd19 Cd40 Cd40lg Chi3l1 Col17a1 Ctse Cxcr2 Dck Diaph1
Dock2 Dsg3 Dsg4 Ecm1 Efhd2 Enpp3 F2rl1 Fasl Fcer1g Fcer2a Flg Fnip1 Foxp3 Fpr2 Fyn Grhl3 Hmgn5 Hoxc4 Hrh4 Icos Icosl Ifit2 Ifitm1 Ifng Igha
Ighd Ighe Ighg1 Ighm Ikzf3 Il10 Il13 Il13ra1 Il13ra2 Il17a Il17rb Il1rl1 Il2 Il21 Il21r Il25 Il2rb Il2rg Il31ra Il33 Il4 Il4ra Il5 Il6 Il6st
Itfg2 Itgb2 Itk Jak3 Kprp Lat Lax1 Lcp2 Lepr Lilrb4a Lmbr1l Lpar2 Ltb4r1 Ltbr Lyn Map3k14 Map3k8 Mlh1 Mmp9 Msh6 Mtmr4 Myd88 Nfatc1 Nfatc2 Nfil3
Nfkb1 Nfkbia Nfkbiz Nipal3 Nlrp1a Nudcd3 Pigr Pik3cd Pla2g10 Pld4 Plpp6 Pou2af1 Ppia Pstpip2 Ptgdr2 Ptpn22 Ptprc Rabgef1 Rac2 Rasgrp1 Rel Relb Retnla Rora Runx3
Rxfp2 Sema4b Sh2d1a Sharpin Stat6 Stk4 Swap70 Tg Tmem219 Tmem79 Tnfrsf13b Tnfrsf21 Tnip1 Traf3ip2 Trip10 Vipr2 Was Wipf1 Zap70 Zfp760

Exact source: MP:0020173
